HuBMAP ASCT+B Annotations
Organism: Homo sapiens
Source: Harmonizome
Anatomical structure and cell type biomarker annotations from the HuBMAP ASCT+B tables

Brain_CT2_Exc L2 LINC00507 ATP7B: ACVR1C
Brain_CT2_L5ET 118: CSN1S1, LRP2
Brain_CT2_Inh L1-6 PVALB COL15A1: COL15A1, NPNT
Brain_CT2_Splat 422: ADARB2, LHX6, PEG10, TMEM255A
Brain_CT2_Inh L1-6 LAMP5 CA1: HS3ST4, NOS1
Blood vasculature_CT1_vascular smooth muscle cell: ACTA2, CNN1, MYOCD, TAGLN
Large intestine_CT1_nerve/schwann cell: NCAM1, S100B, UCHL1
Brain_CT2_Splat 393: ISL1, RNF220, SIX3
Brain_CT2_URL 308: EOMES
Peripheral nervous system_CT4_nodose ganglion TRPV2 neuron: TRPV2
Brain_CT2_CBI 307: NXPH1, SCGN, VCAN
Spleen_CT1_Monocyte-Derived DC: FCGR3B
Small intestine_CT1_endoethlial: CD34, CD36, NOVA2, PECAM1, SOX17
Brain_CT2_Inh L3-6 PAX6 LINC01497: PALMD, RELN
Brain_CT2_Splat 369: LHX9, TFAP2B
Peripheral nervous system_CT3_pelvic ganglion nNOS/VIP neuron: NOS1, VIP
Peripheral nervous system_CT4_geniculate ganglion TRPV1 neuron: TRPV1
Spleen_CT2_Splenic Red Pulp Stromal Cell: CXCL12, ICAM1, IL6
Brain_CT2_CBI 302: CPLX4
Brain_CT2_CBI 299: FNDC1, IGF2BP2, SLC6A5
Kidney_CT1_Thick Ascending Limb Cell: ATP1A1, CASR, CDH1, SLC12A1, UMOD
Brain_CT2_CGE 287: ADAMTS20, EYA4, MYH11
Brain_CT2_CGE 289: TAC3
Small intestine_CT1_Paneth cell: DEFA5, LYZ
Brain_CT2_Splat 417: DLK1, ISL1, OTP
Brain_CT2_CA13 169: ITGA4
Brain_CT2_Misc 116: ATP10A, ERG, FHIP1A, PCSK6
Brain_CT2_Thex 445: KCNH8, MAP3K20
Large intestine_CT1_NK cell: B3GAT1, KLRK1, NCAM1
Placenta_CT1_endovascular extravillous trophoblast: CDH5, HLA-G, KRT7, MCAM
